Cell type: Red blood cell (erythrocyte), Brain
Species: Homo sapiens
Database: CellMarker 2.0
Cell Ontology: CL:0000232
Papers: Single-Cell Analyses Identify Brain Mural Cells Expressing CD19 as Potential Off-Tumor Targets for CAR-T Immunotherapies. Cell 2020 (PMID 32961131) | Chromatin and gene-regulatory dynamics of the developing human cerebral cortex at single-cell resolution. Cell 2021 (PMID 34390642)
Tissue: Brain
Condition: normal

Marker genes (4):
- HEMGN (hemogen): experiment (PMID 34390642)
- HBG1 (hemoglobin subunit gamma 1): experiment (PMID 32961131)
- HBA1 (hemoglobin subunit alpha 1): experiment (PMID 32961131)
- HBB (hemoglobin subunit beta): experiment (PMID 32961131)
